Compound: PD084290
Species: Homo sapiens
Database: Probes & Drugs

Targets (7):
- TUBB2B (tubulin beta 2B class IIb): biochemical pActivity 5.05
- PDGFRB (platelet derived growth factor receptor beta): biochemical pActivity 6.61
- SRC (SRC proto-oncogene, non-receptor tyrosine kinase): biochemical pActivity 7.5
- ABL1 (ABL proto-oncogene 1, non-receptor tyrosine kinase): biochemical pActivity 7.29
- EGFR (epidermal growth factor receptor): biochemical pActivity 8.7
- FGFR1 (fibroblast growth factor receptor 1): biochemical pActivity 7.2
- KDR (kinase insert domain receptor): biochemical pActivity 6.07
